Organism: Bos taurus
Source: Gene Ontology annotations
Aspect: biological process
Evidence codes: IBA biological aspect of ancestor; IEA electronic annotation; ISS sequence or structural similarity

Genes annotated directly (4):
- DLL1 (delta like canonical Notch ligand 1): involved in, IEA
- EIF2B5 (eukaryotic translation initiation factor 2B subunit epsilon): involved in, IEA
- PLP1 (proteolipid protein 1): involved in, ISS
- S100A9 (S100 calcium binding protein A9): involved in, IBA

Further genes annotated to more specific terms (6):
AGER IFNG GRN CNTF TNFRSF1A S100B

GO term: astrocyte development
The process aimed at the progression of an astrocyte over time, from initial commitment of the cell to a specific fate, to the fully functional differentiated cell. An astrocyte is the most abundant type of glial cell. Astrocytes provide support for neurons and regulate the environment in which they function.
Identifier: GO:0014002
Synonyms: astrocyte cell development
Parent terms: is a glial cell development; part of astrocyte differentiation
Child terms with annotated genes: astrocyte activation (6)
